Relations of Homo sapiens PTTG1 in curated interaction databases, through Pathway Commons

PTTG1 interacts with ACTBL2 (IntAct/BioGRID) [PMID 28514442]; ANAPC1 (BioGRID) [PMID 35440621]; ANAPC11 (BioGRID) [PMID 10922056, 11739784, 12956947]; ANAPC2 (BioGRID) [PMID 12956947, 27114510]; ANAPC4 (BioGRID) [PMID 25859049]; AURKA (BioGRID) [PMID 19117984]; BAG6 (IntAct/BioGRID) [PMID 26496610]; BTRC (BioGRID) [PMID 18460583]; BUB1B (BioGRID) [PMID 19117984]; CAMK2A (BioGRID) [PMID 24781523]; CDC16 (DIP) [PMID 21186364]; CDC20 (BIND/BioGRID/HPRD) [PMID 11553328, 11562349, 15916961, 16455800, 17360335, 19117984 and 24 more]; CDC27 (IntAct/DIP/BioGRID) [PMID 16479161, 16921029, 21186364, 27114510, 35440621]; CDC34 (BioGRID) [PMID 29973362]; CDH1 (BioGRID) [PMID 34942119]; CDK1 (HPRD) [PMID 10656688]; CFTR (IntAct) [PMID 35156780]; CRK (IntAct/BioGRID) [PMID 25814554]; CUL1 (BioGRID) [PMID 20198633]; DCX (BioGRID) [PMID 35952650]; DECR1 (IntAct/BioGRID) [PMID 20360068, 26186194, 28514442, 33961781]; DNAJA1 (BioGRID/HPRD) [PMID 9915854]; ESPL1 (BIND/IntAct/BioGRID) [PMID 15880121, 15989971, 17604273, 19117984, 20360068, 24781523 and 5 more]; FAS (BioGRID) [PMID 34917906]; FZR1 (DIP/BioGRID) [PMID 10922056, 11562349, 12956947, 16413484, 16479161, 18485873 and 18 more].
PTTG1 interacts with HNRNPAB (IntAct/BioGRID) [PMID 26496610]; HSPG2 (IntAct/BioGRID) [PMID 26496610]; KEAP1 (IntAct/BioGRID) [PMID 35044719]; MAPK1 (BioGRID) [PMID 15845362]; MRPL1 (IntAct/BioGRID) [PMID 26496610]; NFE2L1 (IntAct) [PMID 35044719]; NUP98 (BioGRID) [PMID 16479161]; PIK3CA (BioGRID) [PMID 15845362]; PIK3R1 (BioGRID) [PMID 15845362]; PLCG2 (IntAct/BioGRID) [PMID 25814554]; PMS1 (IntAct/BioGRID) [PMID 26496610]; PPP2CA (BioGRID) [PMID 17604273]; PPP2R2D (BioGRID) [PMID 16705156]; PPP2R5A (BioGRID) [PMID 24781523]; PRKN (BioGRID) [PMID 26387737]; PTTG1IP (BioGRID/HPRD) [PMID 10781616]; RAD23A (BioGRID) [PMID 18485873]; RAE1 (BioGRID) [PMID 16479161]; RPS10 (BioGRID/HPRD) [PMID 9915854]; RPS14 (BioGRID) [PMID 35952650]; SMURF1 (BioGRID) [PMID 28658604]; SYNCRIP (IntAct/BioGRID) [PMID 26496610]; TAF1 (BIND) [PMID 12808131]; TP53 (BIND/BioGRID/HPRD) [PMID 12355087, 19117984]; TTLL5 (IntAct/BioGRID) [PMID 26496610].
PTTG1 interacts with UBE2N (BioGRID) [PMID 29973362]; UBE4A (BioGRID) [PMID 15611659]; USP44 (BioGRID) [PMID 28938551]; XPO1 (BioGRID) [PMID 26673895]; XRCC6 (BioGRID/HPRD) [PMID 11238996]; YEATS4 (IntAct/BioGRID) [PMID 26496610]; ZC3H3 (IntAct/BioGRID) [PMID 26496610]; ZCCHC17 (IntAct/BioGRID) [PMID 26496610].
PTTG1 is in a complex with ESPL1 (CORUM) [PMID 15880121].